microRNA set: Bone Marrow
Species: Homo sapiens
Database: miEAA, miRWalk Organs mature

microRNAs (10):
- hsa-miR-125a-5p
- hsa-miR-125b-5p
- hsa-miR-126-3p
- hsa-miR-145-5p
- hsa-miR-155-5p
- hsa-miR-199a-5p
- hsa-miR-203a-3p
- hsa-miR-26a-5p
- hsa-miR-346
- hsa-miR-637
